ZNF780A (zinc finger protein 780A)
Homo sapiens, ChEA3 tissue library, breast

Content: genes co-expressed with the factor in samples of this tissue

Co-expressed genes (300):
ERVW-1, ALG11, EPPIN, ZSCAN5A, CYB5R4, TEX35, RP11-749H20.3, ZNF611, ZNF670-ZNF695, RP11-484L7.2, CCDC125, CAPS2, ZNF519, GADL1, AL023806.1, STK33, TPH2, DYNAP, FGF13, KLRD1, ZNF225, WTIP, RGSL1, PARP15, AP002962.1,
PGBD2, WDPCP, IGFL4, CYB5R5, CCDC30, ATP10B, KCNV1, CFAP69, LCLAT1, ANKRD36BP2, ORC4, FSIP2, TOGARAM2, EYS, CDKL5, LINC00680, GLIPR1L2, CDH7, PCDHA4, HTN1, EFCAB3, HTN3, MAB21L3, GALR1, TMEM212,
ZNF493, ASB3, ANKRD20A19P, GSG1, TMEM182, ZNF471, ZC3H11D, AC008072.1, CCDC169, AKR1B15, CDC27P1, NEDD4, TTC34, ZNF480, PPIP5K2, UNC80, RP11-153M7.3, ABCC9, TMC2, C4orf36, ACKR2, XRCC2, FAM241A, CCDC122, MYLK3,
SPP2, KPNA5, CTD-2311M21.2, UGT8, ADAM32, B4GALNT2, ATXN3, BLOC1S6, SHISA9, HHLA1, RP11-455G16.1, OPHN1, ZNF445, ANKRD20A3P, ZNF765, INO80C, TCAF2, RP11-47I22.4, MTRFR, USP33, ZSCAN30, TCTN1, CT476828.20, GNRHR2, TPM3P9,
SULT1B1, TSPAN10, ATP9B, RP11-169L17.3, RP11-989E6.11, L2HGDH, MCF2L2, CCT6B, FAM228B, ACSM2A, DDHD1, RP11-536C10.3, STK3, CTCFL, SLFN12L, TBC1D32, EPB41L4A, LDHAL6CP, FGGY, CLN5, SCRN3, ZNF709, GYG2P1, HTRA4, HERC2P8,
CCDC90B, DELEC1, CCDC144A, DNAH6, HERC2P5, ZKSCAN3, POLR1HASP, PUS7L, TIGD1, PGM5P2, APOL4, AC073333.1, CECR7, TMEM45A, ACBD7, XKR9, RP11-74M13.4, FRK, KIAA1328, DPY19L2P2, TPRXL, IQCF3, EFCAB6, CMSS1, TRPV3,
FCRL5, GRAMD4P3, ASTN2, C4BPB, ZNF280D, PCSK5, AL136097.1, WDR89, SLC38A6, PATE4, CFAP92, HERC2P4, CDKL3, TFPI, ROCK1P1, EFCAB12, TEX9, LECT2, COL28A1, RP11-526A4.1, GOLGA6L1, ODF2L, AC000367.1, MIPOL1, RP11-453N18.1,
RP11-308D16.2, PACRGL, ZNF429, RP1-274L7.4, FAM153B, RP5-1000K24.2, FAM135B, LINC02898, AF111168.1, OLA1P3, DZIP3, FAM106A, ARHGAP15, CYSLTR1, SERTAD4BP, MORC4, EFCAB5, RTKN2, UGGT2, AC017081.1, AC017081.3, ACOT11, DNAH11, ATP6V0A2, AC009299.4,
INTU, NAPG, CDC27P3, MTO1, AC007326.1, RPS6KL1, SLC4A5, KATNAL2, ZNF440, CACNB4, KLHL6, CSPG4P12, ADCY2, OR11A1, C13orf42, UGT2A1, DNAL1, CYP3A5, AC109486.1, PPP5D1P, CDH8, GALNTL6, MPP4, ABHD12B, BCO2,
CLLU1, RDH16, ZNF562, REXO1L1P, SHPRH, AC002429.5, KIR3DX1, FTO, RPAP2, FYB2, NOX5, NOPCHAP1, MOSPD2, FBXO15, CCNYL2, ALOX12P2, FOXD4L5, RP11-10O17.1, ASPA, SPINK9, CYP46A1, AC009060.1, DRD5P2, AC004813.1, MOBP,
AC008810.1, AL135745.1, DNAAF4, KLHL33, CSMD1, ITGB3BP, POU6F2, AL023875.1, KCNT1, SLC14A2, SNX18P3, HHLA2, AC068279.3, C1QTNF9, SCART1, LRTM3, FAM169BP, GSTO2, MED9, HELB, KYNU, EFHC1, MYOM3, ANKRD20A8P, RPS6KA5,
USP37, GABRR3, OR7E94P, ADGRE4P, ZNF850, CYP11A1, PLEKHA5, ADGRF5P1, ABRAXAS1, SULT1C5P, C12orf60, AL590235.1, RASEF, MRPL42, IZUMO1, CTD-3006G17.2, GOLGA8J, NAV3, C12orf76, FOXL2NB, TG, GOLGA6L2, PCDH15, FPGT-TNNI3K, ELOA3P
